Organism: Mus musculus
Source: RegNetwork

Targets (639):
Ildr2, Tbx6, mmu-miR-183-5p, Lnx1, mmu-miR-325-3p, Mir6342, Or1j1, mmu-miR-6243, mmu-miR-3099-3p, mmu-miR-871-3p, Mir5114, Lgr4, Hs6st2, mmu-miR-218-2-3p, Mir6411, mmu-miR-181c-5p, Zswim6, Pyy, Clp1, mmu-miR-365-1-5p, Ccdc159, Cxcr3, mmu-miR-139-3p, Gm12830, mmu-miR-877-5p,
Lsm3, Mir5709, H2bc1, Nkx6-1, Mab21l2, mmu-miR-320-5p, mmu-let-7c-2-3p, Atp10b, Dlc1, Cacna1g, Sema6d, Pou2af3, mmu-miR-19a-3p, Rilp, Igsf1, Mir669c, Tcf7, Fgf1, Kcnj11, Ebf3, C1qc, mmu-let-7b-5p, Mir1195, Tnfrsf8, Ccn1,
Pou2f3, Hmga1b, Steap3, Gpr39, Patz1, mmu-miR-101a-5p, Abhd15, Hmga1, mmu-miR-485-5p, Gm5089, 2610016A17Rik, mmu-miR-669a-5p, Cngb1, Hmx3, mmu-miR-150-3p, Trmt112, Rem2, mmu-miR-3072-5p, Mtus1, mmu-miR-3109-5p, Emb, Tspan13, Or10a3n, Mir124a-3, Tuba1a,
Or5c1, Gngt2, mmu-miR-760-3p, Zfpm2, Mir210, Mdm2, Adamts6, mmu-miR-211-3p, Sugp2, Naa15, Mir496b, Mir1971, mmu-miR-138-1-3p, St3gal2, Arpp21, Bhlhe41, Foxa1, mmu-miR-3109-3p, Samd4, mmu-miR-452-5p, mmu-miR-138-5p, Polm, mmu-miR-5105, B930092H01Rik, Appbp2,
mmu-miR-344-5p, Ear6, Tex56, mmu-miR-5625-5p, mmu-miR-218-5p, 4930452A19Rik, Gap43, Mir6404, Hormad2, mmu-miR-532-5p, Zfp217, Cplx3, mmu-miR-326-5p, Scd3, mmu-miR-509-3p, mmu-miR-17-5p, mmu-miR-592-5p, mmu-miR-146b-3p, mmu-miR-669a-3p, Nr4a2, Mir344i, mmu-miR-344-3p, Zmiz2, Eif4e3, Pcdhb5,
Psmb8, Bcl9l, Mir6381, Timm8a1, mmu-miR-217-5p, mmu-miR-9-5p, Csrp3, Mir1962, Jchain, mmu-miR-497-3p, Gm10336, Cldn1, Scn11a, Tnfrsf9, Arid5b, mmu-miR-592-3p, Clasp2, Epha6, Mir3967, Sema3a, mmu-miR-92a-3p, Alk, Gadd45g, B330016D10Rik, mmu-miR-3094-5p,
mmu-miR-148a-3p, Smcr8, Cited2, Kansl1l, Crbn, mmu-miR-10a-5p, mmu-miR-466f, Mir710, Tnfaip8, 1110015O18Rik, Sall3, mmu-miR-1929-5p, Abtb3, Srcin1, mmu-miR-1935, H2bc18, Pcdhb22, Patj, Mef2d, Grcc10, mmu-miR-615-3p, mmu-miR-532-3p, Mir6366, Lrrtm3, Fzd10os,
Shb, Lpl, Prox2, H3c13, Mir32, mmu-miR-149-3p, Mir6360, Tgfb1i1, mmu-miR-1186a, mmu-miR-124-3p, Hrct1, Sesn3, mmu-miR-3108-3p, Traf3ip2, mmu-miR-448-3p, Kdm3a, mmu-miR-452-3p, Nell1, Myt1l, Or9k2, 1700058G18Rik, Rarg, mmu-miR-3074-1-3p, 6720468P15Rik, Htr6,
mmu-let-7c-5p, 1700111N16Rik, Tmem198b, Hoxb6, mmu-miR-1298-3p, mmu-miR-3108-5p, Cdk2, Epc1, Igdcc3, Arhgap21, Ankrd66, Fam50b, 1600014C23Rik, Adgrb2, Ccdc177, mmu-miR-18a-5p, mmu-miR-497-5p, mmu-miR-3095-5p, mmu-let-7d-5p, Dll1, Mid1ip1, mmu-miR-344e-3p, Nfs1, mmu-miR-3075-5p, Myo6,
Cpa4, Dok3, Ssh2, mmu-miR-652-5p, Cntrob, Ptx3, mmu-miR-152-3p, mmu-miR-184-3p, Hoxa13, Vsnl1, Grap2, 1700061F12Rik, Lef1, mmu-miR-879-3p, A930012L18Rik, Slc10a5, Ldb2, Ppie, Capn3, mmu-miR-500-5p, Rhot2, Vpreb3, Rap2c, mmu-miR-6392-5p, mmu-miR-1839-5p,
Map3k4, Mir3964, Csf3, mmu-miR-466b-3p, Prmt2ip, mmu-miR-181d-5p, mmu-miR-505-3p, mmu-miR-668-3p, Slc10a2, Daxx, Mir451a, Tug1, mmu-miR-5129-3p, mmu-miR-3096a-3p, Zbtb6, Mir6407, mmu-miR-1934-3p, Tarbp2, Acp3, Gpr19, mmu-miR-5624-3p, mmu-miR-32-3p, Dlx6, Habp2, mmu-miR-877-3p,
Hoxc12, Hnf1b, Cdca2, 1700057H15Rik, Slc30a1, Mir882, Pou3f1, Bspry, Mir3473e, mmu-miR-3067-5p, mmu-miR-15b-3p, Atp2a2, mmu-miR-188-3p, mmu-miR-19b-3p, mmu-let-7g-5p, mmu-let-7b-3p, Mir690, Nhsl1, Wrn, Hmgb2, Calb2, mmu-miR-1298-5p, Lrtm1, mmu-miR-879-5p, mmu-miR-467a-3p,
Mir6240, Tor4a, Ndfip1, mmu-miR-146b-5p, mmu-miR-1929-3p, Fgf20, Reep3, 4930545E07Rik, Or9q1, mmu-miR-96-3p, mmu-miR-491-5p, mmu-miR-6392-3p, Mir6405, mmu-miR-133b-3p, Msra, mmu-miR-344c-3p, mmu-miR-17-3p, mmu-miR-670-3p, Tmem100, A630012P03Rik, mmu-miR-142-3p, mmu-miR-181c-3p, 1810010H24Rik, mmu-miR-1948-5p, Dmac2,
Impa1, 4933407E24Rik, Spaar, mmu-miR-467a-5p, Dpysl3, mmu-miR-374c-3p, Mir5104, Nrxn3, Wdfy3, mmu-miR-485-3p, Mir6397, mmu-miR-20a-5p, mmu-miR-325-5p, H2ac4, mmu-miR-134-3p, Nek9, mmu-miR-1839-3p, mmu-miR-211-5p, Unc5c, Efs, Cntnap1, mmu-miR-101a-3p, Drc2, Angptl8, Tsc22d3,
St18, Krtap3-1, mmu-miR-344h-5p, Ralgps1, mmu-miR-96-5p, Mir327, mmu-miR-5623-3p, Robo1, mmu-miR-511-3p, Acvr1, Klhl2, Mir5115, mmu-miR-1966-5p, Sema3e, Mir6387, A930019D19Rik, Kbtbd11, Mir682, H1f1, mmu-miR-19a-5p, mmu-miR-5097, Ntm, Tmem127, Mir6385, BB557941,
Mir6359, Bhlha15, Hoxc4, Kcne3, Esrra, Gm13497, mmu-miR-3075-3p, mmu-miR-134-5p, Fiz1, Chl1, H2bc6, F2rl1, Hrh1, mmu-miR-182-5p, mmu-miR-20a-3p, Mir101a, Dll4, Gpm6a, mmu-miR-382-5p, Abhd13, mmu-miR-184-5p, Ptpn6, Mir6539, AI836003, Ear7,
Mir1936, Cables2, 4632427E13Rik, mmu-miR-668-5p, Itpr3, Hs3st3b1, mmu-miR-32-5p, Pcdh8, Gm20605, H3f3b, Cryzl1, mmu-miR-344h-3p, mmu-miR-148a-5p, mmu-miR-224-3p, mmu-miR-448-5p, Htr3b, Omg, Mageb3, Mir6538, Rnu12, Celrr, mmu-miR-5623-5p, Medag, mmu-miR-760-5p, Sash1,
Ftmt, mmu-miR-680, mmu-miR-3095-3p, Marf1, mmu-miR-133b-5p, mmu-miR-19b-1-5p, Coq8a, E230016M11Rik, Mir6377, mmu-miR-3074-5p, Setd1b, Or52s1b, Mir669n, Tmem19, mmu-miR-152-5p, Trmt13, Ppp1r15b, mmu-miR-500-3p, Asb18, Stk33, AI464131, mmu-miR-124-5p, mmu-miR-15b-5p, Mir6244, mmu-miR-3099-5p,
Pax6, mmu-miR-195a-3p, Hpn, Atmin, Tas2r143, Ubqln4, H2bc21, Nipal1, H2bc14, Lce1l, mmu-miR-9-3p, Mir5126, mmu-miR-1966-3p, mmu-miR-3066-5p, Gsc, Pcdhga3, Prickle2, Mir453, mmu-miR-16-5p, Mbp, Ccdc89, mmu-miR-92a-1-5p, Coq3, mmu-miR-365-2-5p, 1700034H15Rik,
mmu-miR-144-5p, Slc39a13, Mir6395, Mir713, Mir6356, Satb1, mmu-miR-470-5p, Lum, mmu-miR-511-5p, Pnpla3, H2bc4, mmu-miR-3072-3p, mmu-miR-150-5p, Mtbp, Golga1, mmu-miR-1943-5p, mmu-miR-466i-5p, Acsl6, mmu-miR-139-5p, mmu-miR-216a-5p, mmu-miR-1948-3p, Kcnmb2, Ebf2, mmu-miR-210-3p, H2bc3,
4931440J10Rik, Mir3963, mmu-miR-344c-5p, mmu-miR-5624-5p, mmu-miR-326-3p, mmu-miR-382-3p, Rnf44, Mir343, Ypel3, mmu-miR-217-3p, Tectb, Crebbp, Spred2, Rps4x, Trpm3, mmu-miR-344e-5p, Sfrp2, mmu-miR-149-5p, Mir6382, Mir1191, Trp53inp2, Chrm5, mmu-miR-466b-5p, Upf3b, Cadm1,
mmu-miR-3066-3p, Mir6349, mmu-let-7d-3p, Prrc2a, mmu-miR-183-3p, Dlgap1, mmu-let-7g-3p, Klhl1, H2bc26, Nfia, Gadd45a, Bend3, Lrp4, Smad2, Phactr1, mmu-miR-216a-3p, Dlx3, Ctse, mmu-miR-1843a-5p, 8430436N08Rik, mmu-miR-224-5p, mmu-miR-1934-5p, Tbx22, Bmp2, Gnas,
Aars2, 4930581F22Rik, Rho, AK010878, mmu-miR-195a-5p, Zic3, mmu-miR-16-2-3p, mmu-miR-5129-5p, Ficd, Lrrtm4, Mir9-2, Hoxa10, Mir1902, Gm10389, mmu-miR-470-3p, Il23a, Serpina9, Mir6350, Ano7, mmu-miR-365-3p, mmu-miR-3094-3p, Evx1os, Amer1, mmu-miR-18a-3p, Manf,
mmu-miR-1943-3p, mmu-miR-144-3p, Ino80dos, Mir705, mmu-miR-490-5p, mmu-miR-466i-3p, mmu-miR-871-5p, Pla2g4d, Mir6341, Ydjc, Slc24a2, mmu-miR-883b-3p, Lrch4, Mir6358, Stoml2, Creb3, Mir1893, mmu-miR-490-3p, Gm16497, Mir1942, Mir5120, mmu-miR-135a-2-3p, mmu-miR-883b-5p, Mir691, mmu-miR-142-5p,
Pex12, mmu-miR-374c-5p, Srm, mmu-miR-505-5p, mmu-miR-670-5p, Mir135a-2, mmu-miR-684, mmu-miR-210-5p, Dnmt3a, Ascl3, mmu-miR-652-3p, Mir678, mmu-miR-182-3p, 1700120E14Rik, Neurod6, Dad1, 4930432J09Rik, Gm20604, mmu-miR-181d-3p, mmu-miR-3067-3p, mmu-miR-1843a-3p, mmu-miR-509-5p, Nbr1, mmu-miR-491-3p, mmu-miR-135a-5p,
Gm16294, mmu-miR-320-3p, Mir1901, mmu-miR-5625-3p, Mir6357, Frmd5, mmu-miR-10a-3p, Slc25a12, mmu-miR-3096a-5p, Sar1b, Nr6a1, mmu-miR-188-5p, Mir873b, Ehf

Regulator: Pou2f2 (POU domain, class 2, transcription factor 2)
